# muscle cell of abdominal 3 ventral oblique muscle 6

Organism: Drosophila melanogaster
Source: FlyBase phenotype annotations (phenotypic class, or the anatomical structure affected)

Any muscle cell (FBbt:00005074) that is part of some abdominal 3 ventral oblique muscle 6 (FBbt:00058567).

Genes whose perturbation gives this phenotype (1):
- LanA (Laminin A): LanA<9-32> (embryonic stage) PMID:7781902

Identifier: FBbt:00000752
Synonyms: A3 VO6 cell
Parent terms: is a muscle cell of ventral oblique muscle 6; is a abdominal 3 ventral oblique muscle cell; part of abdominal 3 ventral oblique muscle 6
